# GO0008589 regulation of smoothened signaling pathway

Organism: Mus musculus
Source: miEAA, miRWalk GO mature

microRNAs (10):
mmu-miR-124-3p, mmu-miR-181a-5p, mmu-miR-190a-5p, mmu-miR-26a-5p, mmu-miR-31-5p, mmu-miR-324-3p, mmu-miR-340-5p, mmu-miR-425-5p, mmu-miR-758-3p, mmu-miR-9-5p
